Organism: Caenorhabditis elegans
Source: WormEnrichr library Coexpression Predicted GO Biological Process 2018
Set type: genes predicted for the term from their co-expression with genes already linked to it

Genes (117):
mogs-1, tmem-208, ntp-1, copa-1, unc-69, moc-1, fem-1, ero-1, tbc-3, erl-1, pms-2, mlc-5, pst-2, bus-18, fdps-1, sec-61.A, cogc-4, B0041.5, ccz-1, tol-1, nhr-23, clh-5, rfth-1, cogc-6, F45G2.9,
cope-1, vps-35, ced-4, hmp-2, agef-1, cogc-2, nprl-3, ints-2, rfgp-2, pdi-3, odr-8, F30F8.9, chc-1, madf-8, rrf-3, fntb-1, trm-1, rin-1, tdpt-1, natb-1, ile-1, sec-31, mrps-15, ces-1, ggtb-1,
Y41D4A.4, trpp-6, haf-6, lgl-1, zipt-11, C24F3.2, hut-1, tpst-1, vacl-14, let-4, cogc-5, fars-1, gex-3, sel-11, F11A10.6, copd-1, R06F6.8, pst-1, gop-1, erfa-3, uba-1, F44E7.4, rpt-1, cdc-48.1, dnj-1,
uba-5, chin-1, dog-1, arx-2, nra-2, ehbp-1, imp-2, pgap-2, R03E9.2, gck-1, algn-8, C04G6.4, sqv-7, copg-1, spe-5, cit-1.1, sgt-1, mtm-1, ubh-4, sphk-1, nstp-10, xpo-3, cogc-3, T12C9.7, T09F5.1,
acl-11, unc-50, fan-1, cogc-1, hyl-1, C47E12.2, R05G6.5, rpn-5, gly-3, ani-2, vps-51, swt-4, W09D10.5, tbck-1, ntl-9, slc-36.1, F52C6.3

Set: Golgi vesicle transport (GO:0048193)
